Disease: Postaxial Polydactyly
Species: Rattus norvegicus
Database: Rat Genome Database disease ontology annotations
Identifier: DOID:9003071
Parent terms: is a polydactyly
Child terms with annotated genes: Guttmacher syndrome (1); Postaxial Polydactyly, Type A9 (1); Postaxial Polydactyly, Type A1 (4); Postaxial Polydactyly, Type A10 (1); Polydactyly-Macrocephaly Syndrome (1); Megalencephaly-Polydactyly Syndrome (1); Postaxial Polydactyly, Type A8 (1); Postaxial Polydactyly, Type A7 (1)
Evidence codes: ISO sequence orthology

Genes annotated directly (17):
- Ofd1 (Ofd1 centriole and centriolar satellite protein): ISO from ClinVar PMID:25741868
- Cep290 (centrosomal protein 290): ISO from ClinVar PMID:25741868
- Camk2b (calcium/calmodulin-dependent protein kinase II beta): ISO from ClinVar PMID:28492532
- Gli3 (GLI family zinc finger 3): ISO from ClinVar PMID:20672375
- Ogt (O-linked N-acetylglucosamine (GlcNAc) transferase): ISO from ClinVar PMID:25741868
- Bcl11a (BCL11 transcription factor A): ISO from ClinVar PMID:25741868
- Pik3ca (phosphatidylinositol-4,5-bisphosphate 3-kinase, catalytic subunit alpha): ISO from ClinVar PMID:18829572
- Amer1 (APC membrane recruitment protein 1): ISO from ClinVar PMID:19079258
- Atrx (ATRX, chromatin remodeler): ISO from ClinVar PMID:10995512
- Sos1 (SOS Ras/Rac guanine nucleotide exchange factor 1): ISO from ClinVar PMID:17143285
- Setd5 (SET domain containing 5): ISO from ClinVar PMID:25741868
- Cc2d2a (coiled-coil and C2 domain containing 2A): ISO from ClinVar PMID:16199547
- Efcab7 (EF-hand calcium binding domain 7): ISO from ClinVar PMID:25741868
- Kif1a (kinesin family member 1A): ISO from ClinVar PMID:25741868
- Bbs12 (Bardet-Biedl syndrome 12): ISO from ClinVar PMID:20827784
- Ep300 (EP300 lysine acetyltransferase): ISO from ClinVar PMID:25741868
- Kiaa0825 (KIAA0825 homolog): ISO from ClinVar PMID:25741868

Genes annotated directly: ISO from ClinVar (5):
- Ccnd2 (cyclin D2)
- Gli2 (GLI family zinc finger 2)
- Usp9x (ubiquitin specific peptidase 9, X-linked)
- Pde6d (phosphodiesterase 6D)
- Gatad2b (GATA zinc finger domain containing 2B)

Further genes annotated to more specific terms (7):
Gli1, Hoxa13, Max, Iqce, Mycn, Rpgrip1l, Cibar1
